# follicle-stimulating hormone receptor activity

Organism: Mus musculus
Source: Gene Ontology annotations
Aspect: molecular function
Evidence codes: IBA biological aspect of ancestor; IDA direct assay; IEA electronic annotation; ISO sequence orthology

Combining with follicle-stimulating hormone to initiate a change in cell activity.

Genes annotated directly (1):
- Fshr (follicle stimulating hormone receptor): enables, IDA PMID:10330114; IDA (occurs in osteoclast) PMID:16630814; IDA (occurs in Sertoli cell; occurs in testis) PMID:9206032; IEA; 2 more

Identifier: GO:0004963
Synonyms: follicle stimulating hormone receptor activity; FSH receptor activity
Parent terms: is a protein-hormone receptor activity
